FAM171A2 (Homo sapiens): relations recorded in curated interaction databases

FAM171A2 interacts with AFDN (BioGRID) [PMID 34079125]; ALG1L1P (BioGRID) [PMID 33961781]; ANPEP (BioGRID) [PMID 34709727]; ARL13B (BioGRID) [PMID 35844135]; ARL6 (BioGRID) [PMID 35844135]; BACE2 (BioGRID) [PMID 33961781]; BTN2A1 (IntAct/BioGRID) [PMID 26186194, 28514442, 33961781]; BTNL3 (IntAct/BioGRID) [PMID 28514442, 33961781]; C11orf52 (BioGRID) [PMID 34079125]; C3orf52 (BioGRID) [PMID 33961781]; CAMK2B (BioGRID) [PMID 25416956]; CAV1 (BioGRID) [PMID 34079125]; CD53 (BioGRID) [PMID 33961781]; CEP170 (IntAct) [PMID 35709258]; CFTR (IntAct) [PMID 36012204]; CLEC4A (BioGRID) [PMID 33961781]; CX3CL1 (BioGRID) [PMID 33961781]; CXADR (BioGRID) [PMID 34079125]; DNAJC5 (BioGRID) [PMID 33957083]; DYNLL1 (BioGRID) [PMID 33961781, 35271311]; DYNLL2 (BioGRID) [PMID 33961781]; EBAG9 (BioGRID) [PMID 34079125]; EFNB1 (BioGRID) [PMID 33961781]; EFNB2 (IntAct/BioGRID) [PMID 26186194, 28514442, 33961781]; EGFR (IntAct/BioGRID) [PMID 35384245].
FAM171A2 interacts with EGLN3 (BioGRID) [PMID 26972000]; EPB41L4A (BioGRID) [PMID 34079125]; EPHA2 (IntAct/BioGRID) [PMID 35384245]; EPHA3 (IntAct/BioGRID) [PMID 35384245]; EPHA4 (IntAct/BioGRID) [PMID 35384245]; EPHA5 (IntAct/BioGRID) [PMID 35384245]; FAM171B (IntAct/BioGRID) [PMID 28514442, 33961781]; FGFR1 (IntAct/BioGRID) [PMID 35384245]; FGFR4 (IntAct/BioGRID) [PMID 35384245]; FLOT1 (BioGRID) [PMID 34079125]; FLT4 (IntAct/BioGRID) [PMID 35384245]; GJA1 (BioGRID) [PMID 34079125]; GJB7 (IntAct/BioGRID) [PMID 28514442, 33961781]; GNAZ (IntAct/BioGRID) [PMID 26186194, 28514442]; GNG2 (BioGRID) [PMID 33961781]; GNG8 (BioGRID) [PMID 33961781]; IDO2 (IntAct/BioGRID) [PMID 28514442]; IL7R (BioGRID) [PMID 33961781]; JPH4 (IntAct/BioGRID) [PMID 28514442, 33961781]; KCNK3 (IntAct) [PMID 36012204]; KLRG2 (IntAct/BioGRID) [PMID 28514442, 33961781]; KRAS (IntAct/BioGRID) [PMID 30194290, 34079125]; KTI12 (BioGRID) [PMID 33417976]; LAMTOR1 (BioGRID) [PMID 34079125]; LCK (BioGRID) [PMID 34079125].
FAM171A2 interacts with LILRA6 (BioGRID) [PMID 28514442, 33961781]; LILRB3 (IntAct/BioGRID) [PMID 28514442, 33961781]; LMBR1L (BioGRID) [PMID 31073040]; LYN (BioGRID) [PMID 34079125]; MARCKS (BioGRID) [PMID 34079125]; MPL (BioGRID) [PMID 33961781]; NCR3LG1 (IntAct/BioGRID) [PMID 28514442, 33961781]; NRAS (IntAct/BioGRID) [PMID 30194290, 30639242]; NRSN1 (BioGRID) [PMID 33961781]; NSUN5P1 (BioGRID) [PMID 33961781]; NTRK1 (IntAct/BioGRID) [PMID 35384245]; NTRK2 (IntAct/BioGRID) [PMID 35384245]; NTRK3 (IntAct/BioGRID) [PMID 28514442, 33961781, 35384245]; OCLN (BioGRID) [PMID 34079125]; OPALIN (BioGRID) [PMID 33961781]; P4HA3 (IntAct/BioGRID) [PMID 28514442, 33961781]; PCDHGB1 (IntAct/BioGRID) [PMID 28514442, 33961781]; PCDHGB4 (IntAct/BioGRID) [PMID 28514442, 33961781]; PCDHGB5 (BioGRID) [PMID 33961781]; PDGFRA (IntAct/BioGRID) [PMID 35384245]; PDGFRB (IntAct/BioGRID) [PMID 35384245]; PRDX2 (BioGRID) [PMID 33961781]; PSMA3 (BioGRID) [PMID 25416956]; PTPRF (IntAct/BioGRID) [PMID 27880917]; RAB35 (BioGRID) [PMID 34079125].
FAM171A2 interacts with RAC1 (BioGRID) [PMID 31871319]; RAC3 (BioGRID) [PMID 31871319]; RHOB (BioGRID) [PMID 34079125]; RHOF (BioGRID) [PMID 31871319]; RHOJ (BioGRID) [PMID 31871319]; RHOQ (BioGRID) [PMID 31871319]; RIGI (BioGRID) [PMID 32513696]; ROR1 (IntAct/BioGRID) [PMID 35384245]; ROR2 (IntAct/BioGRID) [PMID 35384245]; RYK (IntAct/BioGRID) [PMID 35384245]; SFN (IntAct/BioGRID) [PMID 36931259]; SGCA (BioGRID) [PMID 33961781]; SLC39A5 (IntAct/BioGRID) [PMID 28514442, 33961781]; SPACA1 (BioGRID) [PMID 26186194]; STX6 (BioGRID) [PMID 34079125]; STX7 (BioGRID) [PMID 34079125]; STYK1 (IntAct/BioGRID) [PMID 35384245]; TGFBR2 (BioGRID) [PMID 26186194]; TIGIT (BioGRID) [PMID 33961781]; TMEM17 (IntAct/BioGRID) [PMID 26638075]; TMEM30B (IntAct/BioGRID) [PMID 28514442, 33961781]; TMEM74 (BioGRID) [PMID 33961781]; TNFSF18 (BioGRID) [PMID 33961781]; YWHAB (IntAct/BioGRID) [PMID 36931259]; YWHAG (IntAct/BioGRID) [PMID 36931259].
FAM171A2 interacts with YWHAH (IntAct/BioGRID) [PMID 36931259]; YWHAQ (IntAct/BioGRID) [PMID 36931259]; YWHAZ (IntAct/BioGRID) [PMID 36931259]; ZFPL1 (BioGRID) [PMID 34079125]; ZNF174 (BioGRID) [PMID 33961781].